microRNA set: GABRG2
Species: Homo sapiens
Database: miEAA, NPInter mature

microRNAs (45):
- hsa-miR-885-3p
- hsa-miR-425-3p
- hsa-miR-29b-2-5p
- hsa-miR-3173-3p
- hsa-miR-16-1-3p
- hsa-miR-1285-3p
- hsa-miR-657
- hsa-miR-889-3p
- hsa-miR-297
- hsa-miR-942-5p
- hsa-miR-570-3p
- hsa-miR-369-3p
- hsa-miR-4282
- hsa-miR-410-3p
- hsa-miR-376a-5p
- hsa-miR-586
- hsa-miR-548k
- hsa-miR-646
- hsa-miR-545-3p
- hsa-miR-7-1-3p
- hsa-miR-338-3p
- hsa-miR-323b-3p
- hsa-miR-890
- hsa-miR-548l
- hsa-miR-4317
- hsa-miR-1911-3p
- hsa-miR-3120-3p
- hsa-miR-142-3p
- hsa-miR-137-3p
- hsa-miR-590-3p
- hsa-miR-589-3p
- hsa-miR-192-3p
- hsa-miR-1302
- hsa-miR-374b-3p
- hsa-miR-762
- hsa-miR-485-3p
- hsa-miR-612
- hsa-miR-376c-3p
- hsa-miR-659-3p
- hsa-miR-21-3p
- hsa-miR-1279
- hsa-miR-3163
- hsa-miR-374a-3p
- hsa-miR-664a-3p
- hsa-miR-496
